Set: PMC4108799 F3
Species: Homo sapiens
Database: Enrichr library PFOCR Pathways 2023
Study: PMC4108799
Set type: genes read from a pathway figure of a published paper
Resource: https://pfocr.wikipathways.org/

Genes (9):
TLR9, TIRAP, HMGB1, CXCL12, TLR4, CXCR4, LTA, TLR2, MYD88
